Relations of Homo sapiens AEBP1 in curated interaction databases, through Pathway Commons

AEBP1 interacts with GRB2 (BioGRID) [PMID 18624398]; HERC2 (BioGRID) [PMID 29511261]; PRKD2 (BioGRID) [PMID 30652415]; TCF3 (HPRD) [PMID 9624159]; VASP (IntAct/BioGRID) [PMID 35044719].